# ENSIFENTRINE

Organism: Homo sapiens
Source: DGIdb

Targets (6):
- PDE4A (phosphodiesterase 4A): inhibitor; ChEMBL, GuideToPharmacology, TdgClinicalTrial
- PDE3A (phosphodiesterase 3A): inhibitor; ChEMBL, GuideToPharmacology, TdgClinicalTrial
- PDE4B (phosphodiesterase 4B): inhibitor; ChEMBL, TdgClinicalTrial
- PDE4C (phosphodiesterase 4C): inhibitor; ChEMBL
- PDE3B (phosphodiesterase 3B): inhibitor; ChEMBL, TdgClinicalTrial
- PDE4D (phosphodiesterase 4D): inhibitor; ChEMBL
